Gene set: tRNA-intron endonuclease complex
Species: Homo sapiens
Database: Enrichr library Jensen COMPARTMENTS
Set type: proteins located in a subcellular compartment
Resource: http://compartments.jensenlab.org/

Genes (32):
- ACTA1 (actin alpha 1, skeletal muscle)
- AEN (apoptosis enhancing nuclease)
- COL18A1 (collagen type XVIII alpha 1 chain)
- ELL (elongation factor for RNA polymerase II)
- ENO2 (enolase 2)
- EPHX1 (epoxide hydrolase 1)
- EPHX2 (epoxide hydrolase 2)
- FUT2 (fucosyltransferase 2 (H blood group))
- ITGA2 (integrin subunit alpha 2)
- NANS (N-acetylneuraminate synthase)
- NPPA (natriuretic peptide A)
- OXA1L (OXA1L mitochondrial inner membrane insertase)
- PCNT (pericentrin)
- PDCL2 (phosducin like 2)
- POLE (DNA polymerase epsilon, catalytic subunit)
- POLM (DNA polymerase mu)
- PRPF3 (pre-mRNA processing factor 3)
- PSMD1 (proteasome 26S subunit, non-ATPase 1)
- RARS2 (arginyl-tRNA synthetase 2, mitochondrial)
- SESN2 (sestrin 2)
- SRP54 (signal recognition particle 54)
- SULT1A1 (sulfotransferase family 1A member 1)
- SULT1A3 (sulfotransferase family 1A member 3)
- TENT4A (terminal nucleotidyltransferase 4A)
- TRIP13 (thyroid hormone receptor interactor 13)
- TRMT1 (tRNA methyltransferase 1)
- TSEN15 (tRNA splicing endonuclease subunit 15)
- TSEN2 (tRNA splicing endonuclease subunit 2)
- TSEN34 (tRNA splicing endonuclease subunit 34)
- TSEN54 (tRNA splicing endonuclease subunit 54)
- VIP (vasoactive intestinal peptide)
- VRK1 (VRK serine/threonine kinase 1)
